Organism: Homo sapiens
Source: Enrichr library huMAP
Set type: proteins that physically interact with the named protein or belong to its complex
Resource: http://proteincomplexes.org/

Genes (23):
MED7 MED17 MED22 MED31 MED12L MED24 MED27 MED14 CCNC MED23 MED15 MED16 MED29 MED13 MED6 MED21 MED20 MED9 MED12 CDK19 MED25 MED4 MED18

Set: CDK8
